GO term: acyl-CoA oxidase activity
Species: Homo sapiens
Database: Gene Ontology annotations
Description: Catalysis of the reaction: a 2,3-saturated acyl-CoA + O2 = a (2E)-enoyl-CoA + H2O2.
Identifier: GO:0003997
Parent terms: is a oxidoreductase activity, acting on the CH-CH group of donors, oxygen as acceptor
Child terms with annotated genes: pristanoyl-CoA oxidase activity (2); very-long-chain fatty acyl-CoA oxidase activity (2); medium-chain fatty acyl-CoA oxidase activity (3); long-chain fatty acyl-CoA oxidase activity (4)
Aspect: molecular function
Evidence codes: IBA biological aspect of ancestor; IDA direct assay; IEA electronic annotation; IGI genetic interaction; IMP mutant phenotype; ISS sequence or structural similarity

Genes annotated directly (5):
- ACOX1 (acyl-CoA oxidase 1): enables, IGI with UniProtKB:P13711 (has input medium-chain fatty acyl-CoA) PMID:17458872; IGI with UniProtKB:P13711 (has input very long-chain fatty acyl-CoA) PMID:17458872; IMP PMID:18536048; IMP PMID:32169171; 3 more
- ACOX2 (acyl-CoA oxidase 2): enables, IEA
- ACOX3 (acyl-CoA oxidase 3, pristanoyl): enables, IEA; ISS
- ACOXL (acyl-CoA oxidase like): enables, IEA; IBA
- CRAT (carnitine O-acetyltransferase): enables, IDA PMID:23485643

Further genes annotated to more specific terms (1):
- ACAA1 (acetyl-CoA acyltransferase 1)
